microRNA set: CRTC1
Species: Homo sapiens
Database: miEAA, NPInter mature

microRNAs (1):
hsa-miR-125b-5p
